# TBA (M184.0)

Organism: Homo sapiens
Source: Blood transcription modules (Li and others, 2014)

Genes (18):
MAP3K10, FOXO4, ACVR1C, GP1BB, CDKN2B, MAP2K7, BMP4, APLP1, TRPM4, ARHGEF4, FOXL1, DLG4, RGMA, WNT11, MYOCD, COL16A1, ADGRD2, CSF3
